Transcription factor: Nfe2l2 (nuclear factor, erythroid derived 2, like 2) (part 1 of 3)
Species: Mus musculus
Database: UniBind robust binding sites
Method: ChIP-seq peaks with a well-placed motif match, within 1000 bases of a transcription start site; from most of the collection's experiments

Genes with a site, most supported first (6036):
Txnrd1, Gm38560, Creg1, Mafg, Srxn1, Gm43661, Atf1, Gm50020, 2210408F21Rik, Nqo1, Ikbkg, Aox1, Cox20, ENSMUSG00000086350, Slc22a4, Fgd3, Snora2b, Gm49723, ENSMUSG00000117964, Fmn1, ENSMUSG00000085448, Prdx1, ENSMUSG00000093765, Tmt1a, Gbe1,
Cbr3, Crem, Slc7a11, Txn1, Gm9768, Cdk14, Gm43020, 4932422M17Rik, Lncpint, Gm12758, ENSMUSG00000086526, Taldo1, Tbcel, Parp16, Pir, Gm37931, Ifi204, Gm37800, ENSMUSG00000052426, Acyp2, Gm39473, BC005537, Zfp874b, Ankrd28, ENSMUSG00000098308,
Brd2, Gm50336, ENSMUSG00000117359, Mir6360, Slc3a2, Gm13481, Oser1, ENSMUSG00000099632, Adrm1, ENSMUSG00000087307, ENSMUSG00000087575, ENSMUSG00000084807, Chpf2, Tfec, Snx10, Gm43914, Leng8, D030047H15Rik, Aldoa, Tacc2, Gsr, Ap1g1, Osgin1, Atosa, Gm15201,
Abcb6, Gm28199, Ranbp2, Sar1a, ENSMUSG00000112581, Trpm2, Slc25a3, Sertad2, Sqstm1, Hspa4, Guk1, Ubb, ENSMUSG00000087120, Trim16, Nlrp1b, Mir22hg, Adap2os, ENSMUSG00000082706, Sec14l1, Tmem179, Gm28557, Ell2, ENSMUSG00000114125, Il3ra, Mir686,
Wdfy2, Mir8098, Sugt1, Gm34529, Plec, ENSMUSG00000115946, Fetub, Ccdc191, Qtrt2, Psmb1, Tedc2, ENSMUSG00000117007, Usp14, Txnl1, Nars1, Stx5a, Tex54, 2410080I02Rik, Vim, ENSMUSG00000085087, Nfe2l2, E030042O20Rik, Morrbid, Rab5if, Pmvk,
Mdn1, Slc25a51, ENSMUSG00000083735, ENSMUSG00000084404, ENSMUSG00000073843, Plaa, Dynlt4, Btbd19, Rlf, Maco1, ENSMUSG00000106269, Rheb, Gm42983, Tlr6, Lias, Rpl9, Pf4, Gm32585, ENSMUSG00000106899, Tbxas1, Ndufb2, Gm16272, Mgst1, Etfrf1, ENSMUSG00000076036,
Gm44861, Nars2, C230038L03Rik, Gm23100, Psma1, Cope, Ddx49, Psmd7, Keap1, Layn, Arih1, ENSMUSG00000102097, Prss50, Lrrfip2, Eloc, D030040B21Rik, Ly96, Gm37127, Tpp2, Nabp1, Mpp4, Tuba4a, Chpf, Tmem198, Stk11ip,
Psmd1, Cops8, Lrrfip1, Septin2, Hdlbp, Sept2, Serpinb12, Klhl12, Gm37935, Arl8a, Tpr, Odr4, Prrc2c, Mpc2, Dcaf6, Gm10522, Sde2, Capn2, Esr1, Gm48854, Txlnb, Gm20655, ENSMUSG00000097742, Foxo3, Serinc1,
Psap, Zwint, Oaz1, ENSMUSG00000112082, Gm34983, Mdm2, Gm36208, Ap1b1, Pold2, Gm12092, Rtn4, 9530068E07Rik, Slc36a1os, Atox1, Specc1, Ndel1, Cd68, Psmb6, C1qbp, Med31, 4930563E22Rik, Blmh, Nsrp1, Mir423, Ccl2,
Rad51c, Tex14, Mtmr4, Spag9, Zfp652, Zfp652os, Gm11537, Psmb3, Cwc25, Ormdl3, Eif1, 4930417O22Rik, Tmub2, Gosr2, C130046K22Rik, Tnrc6c, Usp36, Aspscr1, Wdr45b, Dnajc27, Slc66a3, Polr1f, Ifrd1, Gm7008, Mir1938,
Ralgapa1, ENSMUSG00000046747, ENSMUSG00000092949, Sav1, Gm48747, Atp6v1d, Eif2s1, Mideas, Entpd5, Rnf113a2, Acyp1, Zc2hc1c, Gtf2a1, Ankrd9, ENSMUSG00000097081, Esyt2, Gm48079, Gtpbp4, Abt1, Hfe, H4c1, H3c1, Gm48703, Pak1ip1, A730081D07Rik,
Gadd45g, Rnf44, Ubqln1, Isca1, ENSMUSG00000089875, ENSMUSG00000113257, Cdc14b, Gm31219, 9330111N05Rik, Gm4211, Zswim6, Mtrex, Dhx29, Rpp14, Oxsm, Gm47794, Wapl, ENSMUSG00000115007, Ccser2, Psmc6, Gmfb, ENSMUSG00000115100, Abhd4, Tinf2, Gm49067,
Nuggc, ENSMUSG00000114621, Zc3h13, Tpt1, Gm4285, ENSMUSG00000114980, Dock9, Trib1, Ccdc166, Slc39a4, Pla2g6, Josd1, Rangap1, Snu13, 5031439G07Rik, Tbc1d22a, Tubgcp6, Ncaph2, Lmf2, Gm49173, Pced1b, Ccnt1, Gm49437, ENSMUSG00000116506, Lmbr1l,
Calcoco1, Itga5, ENSMUSG00000089207, P2rx6, Lrrc74b, Fam131a, Rfc4, ENSMUSG00000116733, Fam162a, Mix23, Gm9968, Rcan1, Zbtb21, Dynlt1b, ENSMUSG00000085705, Riok2, Gm53028, Uqcc4, Snrpc, Zfp523, ENSMUSG00000117171, Pim1, Btbd9, Gm50240, Wdr4,
Gm50103, Kifc1, Atf6b, Flot1, Mdc1, Ppp1r11, ENSMUSG00000092556, Hsp90ab1, Klc4, Mrpl2, Treml6, Vapa, ENSMUSG00000094158, ENSMUSG00000073374, Spdyaos, Fam98a, Gm4832, Thoc1, Impact, Mocos, Bin1, Srp19, Rbm27, Gm4013, ENSMUSG00000088804,
Dctn4, Synpo, Wdr7, Cxxc1, BC031181, Gm50313, Ctdp1, Rps6kb2, Gm54420, Cdca5, Zfpl1, Prdx5, Trmt112, Fermt3, Osbp, Lipn, ENSMUSG00000098742, Zfp518a, Mir8092, Nolc1, Sufu, Rpp38, Frmd4a, Arl5b, Nsun6,
Tubb4b, Anapc2, Ssna1, Man1b1, Psmc3, Gm13778, Gm10800, Commd9, Cd44, Nat10, Vps18, Ap4e1, Ap5s1, Napb, Entpd6, Mapre1, Pxmp4, Map1lc3a, Procr, Mmp24os1, A530013C23Rik, Prpf6, Mrps28, Gm38335, Rpl22l1,
ENSMUSG00000103827, Ttc14, Mccc1, Mccc1os, Gm37170, Ppm1l, Fbxw7, 1700113A16Rik, Lmna, Rusc1, Shc1, Psmd4, Cdc42se1, Mllt11, Lrif1, Rbm15, Psma5, ENSMUSG00000085102, Sass6, Trmt13, Gclm, Larp7, Zgrf1, Ctbs, Zranb2,
ENSMUSG00000105834, Ankrd13c, Rps20, Gm24016, 4930480G23Rik, Ufl1, ENSMUSG00000087049, Fam219a, Dnai1, Ccdc107, Rmrp, Exosc3, Nr4a3, Rad23b, Elp1, Abitram, Prpf4, Cdc26, Nsun4, Trappc3, Psmb2, Pef1, Ptafr, H6pd, Cdk11b,
Gm16023, Mib2, Ssu72, ENSMUSG00000093159, ENSMUSG00000085352, Gm43058, Gm43611, Dnajb6, ENSMUSG00000053121, Ift172, Rbks, Babam2, Nelfa, Htt, Uchl1, Uchl1os, Tmem33, Gm40314, Gm43717, Srd5a3, Aasdh, Cox18, Wdfy3, ENSMUSG00000106492, Ddx51,
Noc4l, Tfip11, Srrd, Hps4, ENSMUSG00000085713, Oasl1, Gm13822, Oas3, Gm43069, Gtf2h3, Eif2b1, Ubc, Gm10382, Psph, Cct6a, Rabgef1, Zscan21, Zfand2a, Rpl21, Slc46a3, Tmem209, Ssmem1, Tmem140, Braf, Cycs,
5430402O13Rik, Smarcad1, Gm44418, Isy1, Gm44204, ENSMUSG00000108574, Tmcc1, Washc2, 9530062K07Rik, Zfp384, Gapdh, Gabarapl1, ENSMUSG00000097675, ENSMUSG00000085658, Zfp524, Fiz1, Gm44973, Epn1, Nop53, ENSMUSG00000093249, Napa, Dmpk, Opa3, Numbl, ENSMUSG00000084974,
Akt2, Samd4b, Hnrnpl, Pop4, Gm28453, Josd2, Rpl13a, Rpl18, Sphk2, Ucp2, P2ry6, Tmem41b, Setd1a, Stx4a, Tial1, Gm32816, Ifitm6, Cd151, Lsp1, Map2k7, Gm49320, Saraf, Gm16192, Cenpu, Irf2,
Clcn3, Nek1, Gatad2a, Ocel1, Colgalt1, Slc35e1, ENSMUSG00000097000, Gm30329, Usp38, Gm18001, Zswim4, Gm45640, Pskh1, Tcf25, Birc2, Cep57, Fam76b, Ppan, Mrpl4, Ilf3, Herpud2, Gm29642, Srpra, Foxred1, Or8g2,
Hspa8, Usp2, Myo1e, Atp1b3, Rnf7, Dcaf1, Gmppb, Trex1, Slc25a38, Ss18l2, Tfe3, Ddx3x, Gm14860, Vcpip1, Gm39590, Ube2w, Gm38342, Gsta3, Ptp4a1, Zfp451, Dst, Bend6, Fam168b, Arid5a, Inpp4a,
ENSMUSG00000102231, Unc50, Coa5, Mgat4a, Rev1, Cnot11, 1700066B17Rik, Il1r1, Il18rap, ENSMUSG00000084817, Gm28151, Myo1b, Nab1, Ccdc150, Ankrd44, Coq10b, ENSMUSG00000103030, Stradb, Trak2, Als2, Cdk15, Sumo1, Fam117b, Cd28, Eef1b2,
Ndufs1, Creb1, Mettl21a, Gm28982, ENSMUSG00000093843, Arpc2, Aamp, Pnkd, Slc11a1, Cnot9, Usp37, Zfp142, Bcs1l, Ptprn, Cul3, Dock10, Rhbdd1, Agfg1, ENSMUSG00000093782, Mir6353, Pid1, Slc16a14, 9930111H07Rik, Cab39, Gm28100,
Ptma, Atg16l1, Ugt1a7c, Gm15373, Glrp1, Arl4c, Sh3bp4, Ube2f, Capn10, St8sia4, Pam, Mir3473f, Vps4b, Rnu4atac, ENSMUSG00000107722, Tmem37, Steap3, Ddx18, Slc35f5, Gm37772, Gm37510, Ubxn4, Pfkfb2, Gm29427, Rassf5,
ENSMUSG00000099959, F730311O21Rik, Dstyk, Snrpe, Tmem183a, Adipor1, Ppp1r12b, ENSMUSG00000103152, Dennd1b, Gm37045, Rgs2, Rgs1, Gm9687, Ptgs2os2, Arpc5, Rgl1, Ncf2, Smg7, ENSMUSG00000079138, Lamc1, Rnasel, C230024C17Rik, Tor1aip1, Tor1aip2, Gm37731,
Rc3h1, Suco, Vamp4, Mettl18, Firrm, Tiprl, Gm7626, Gm37904, Gm37982, Aldh9a1, ENSMUSG00000095752, Nuf2, Sh2d1b1, Atf6, ENSMUSG00000053925, Dusp12, Gm26620, Fcrlb, Cfap126, Mpz, Sdhc, Alyref2, ENSMUSG00000091993, ENSMUSG00000094668, Cd244a,
Ly9, Slamf9, Tagln2, Dusp23, Ifi207, Mndal, Ifi211, Or10aa1, Gm37033, Mir6904, Lbr, Gm37542, Gm37223, Mtarc1, Mtarc2, Rab3gap2, Eprs1, ENSMUSG00000097261, Vash2, D730003I15Rik, Gm37074, Rcor3, Cd46, Cnksr3, Gm48614,
Gm30906, Rab32, Fbxo30, ENSMUSG00000097007, Heca, Bclaf1, ENSMUSG00000069713, Mtfr2, Pde7b, Sgk1, ENSMUSG00000097352, Vnn3, Stx7, Mir6905, Arhgap18, Cenpw, Hint3, Ncoa7, Gm47693, Tspyl1, Nt5dc1, ENSMUSG00000046463, Mfsd4b3-ps, Afg1l, Snx3,
ENSMUSG00000111171, Gm48061, Gm5950, Gm48065, Prep, ENSMUSG00000112212, Mcm9, Smpdl3a, Ccdc138, Septin10, Sowahc, Micu1, Chst3, Sirt1, Dnajc12, 1110002J07Rik, Gm26576, Gm31763, Jmjd1c, Ado, ENSMUSG00000112619, Mif, Itgb2, Sumo3, Gm49325,
Dnmt3l, ENSMUSG00000064317, Rrp1, Cstb, Pdxk, ENSMUSG00000112623, Rnf126, Med16, ENSMUSG00000095023, Sbno2, Atp5f1d, Midn, Rps15, Klf16, Csnk1g2, Zbtb7a, Dapk3, ENSMUSG00000053603, Matk, Sirt6, Gm4799, Gm40723, Ric8b, ENSMUSG00000054027, Gm48195,
Gnptab, Slc17a8, Actr6, Gm32468, Gm17745, Metap2, Cep83, Cep83os, Ube2n, Btg1, Gm48521, Gm34574, ENSMUSG00000111923, ENSMUSG00000112544, ENSMUSG00000090665, Gm48851, Glipr1, Tbc1d15, Rab21, ENSMUSG00000112301, Cpsf6, Gm4065, Gm33677, ENSMUSG00000112716, Lemd3,
Gns, ENSMUSG00000112539, Tbk1, Xpot, Usp15, ENSMUSG00000099088, Gm4129, Avil, Cdk4, Ddit3, ENSMUSG00000092384, LOC139637967, Mars1, Inhbe, R3hdm2, ENSMUSG00000086499, Naca, Ptges3, Il23a, Gm23241, Myl6, Myl6b, Rpl41, Dnajc14, Cd63,
Drg1, Slc35e4, Ewsr1, Rhbdd3, Xbp1, Urgcp, Ube2d-ps, Ogdh, Ikzf1, ENSMUSG00000085652, Plek, Cnrip1, C1d, Slc1a4, Peli1, Zrsr1, Vrk2, Ccdc88a, Gm12094, Eml6, Psme4, ENSMUSG00000085772, Lcp2, Pank3, Rars1,
Pwwp2a, Ttc1, Havcr2, Trim41, Ifi47, Zfp62, Mrnip, Gm26542, Maml1, Hnrnph1, Clk4, Msantd5l, N4bp3, D930048N14Rik, Sec24a, Ube2b, Gm12204, ENSMUSG00000093006, Vdac1, Aff4, Uqcrq, Mir7671, Slc22a5, Rapgef6, Ccdc69,
Slc36a2, G3bp1, Faxdc2, Cnot8, Mrpl22, Zfp672, Rnf187, Mrpl55, 2610507I01Rik, Nlrp3, 4930412M03Rik, Srebf1, Map2k3os, Zswim7, Ttc19, Pmp22, ENSMUSG00000087058, Pik3r6, Ctc1, Per1, Kcnab3os, Fxr2, Gm12309, Polr2a, Kctd11,
Mir6924, Phf23, Arrb2, Med11, Gm12319, Spag7, Scimp, Dhx33, Nlrp1a, Xaf1, Spns2, Ube2g1, Cluh, Gm28180, Dph1, Mir22, Pitpna, Myo1c, Crk, Gosr1, Myo18a, Supt6, Sdf2, Poldip2, Vma12,
Ksr1, Evi2b, ENSMUSG00000070354, Evi2a, Zfp207, Ccl12, Cct6b, Zfp830, Rffl, Nle1, Slfn10, Slfn3, ENSMUSG00000083161, Slfnlnc, ENSMUSG00000064856, Pex12, Dusp14, Mrm1, Znhit3, Ppm1d, Rnft1, Vmp1, Ptrh2, Ska2, Prr11,
ENSMUSG00000099291, ENSMUSG00000104856, Mir142b, Mir142, Scpep1, Trim25, Mmd, Utp18, Mbtd1, Nme1, Nme1-nme2, Tob1, Abcc3, Mycbpap, Rsad1, Gm11541, Kat7, Gm11520, Slc35b1, Gm29477, Pnpo, Osbpl7, Gm11574, Mrpl45, ENSMUSG00000085586,
ENSMUSG00000093004, Psmd3, ENSMUSG00000085955, Gm22059, Nr1d1, Rara, Rab5c, Plekhh3, Becn1, Ifi35, ENSMUSG00000065944, Dhx8, Arhgap27, ENSMUSG00000106014, Taco1, ENSMUSG00000085255, Limd2, ENSMUSG00000075480, Pecam1, Milr1, Gna13, Gm11696, ENSMUSG00000045065, Amz2, Prkar1a,
Btf3-ps13, Cd300lb, Cd300ld, Nat9, Fdxr, Trim80, H3f3b, Trim65, Ubald2, Prpsap1, Mfsd11, Srsf2, Tmc8, Socs3, Pgs1, Cyth1, Gaa, Eif4a3, Aatk, Faap100, Mcrip1, Alyref, Anapc11, Metrnl, Rab10os,
ENSMUSG00000077830, Sf3b6, Ubxn2a, 5033421B08Rik, Nbas, E2f6, Nol10, ENSMUSG00000114024, Odc1, Gm25821, ENSMUSG00000113745, Rsad2, Bcap29, Dus4l, Cog5, Hbp1, ENSMUSG00000112171, Sypl1, 4933406C10Rik, 9130015A21Rik, Dock4, Zfp277, Dnajb9, Mir5627, Pnpla8,
Gm47096, Scfd1, Heatr5a, Sptssa, Pnn, Fbxo33, Rps29, ENSMUSG00000099021, ENSMUSG00000105788, ENSMUSG00000106279, Nemf, ENSMUSG00000099250, ENSMUSG00000105145, ENSMUSG00000105398, Vcpkmt, Pygl, F730035M05Rik, Actr10, Psma3, Arid4a, 3110056K07Rik, Snapc1, Rhoj, Mthfd1, Gm47525,
Pals1, Erh, Slc39a9, Susd6, Gm47941, Med6, Rbm25, Riox1, Gm26571, Gm47943, Fos, Ttll5, Erg28, ENSMUSG00000091942, Ahsa1, Vipas39, ENSMUSG00000106561, Galc, Gm47439, 1700064M15Rik, Gm47196, Psmc1, Gm48381, Dglucy, Gm48771,
Ppp4r3a, D130020L05Rik, Trip11, ENSMUSG00000093579, Golga5, Gm47650, Glrx5, ENSMUSG00000088789, ENSMUSG00000113722, Atg2b, Gskip, Papola, Ccnk, Setd3, Ppp2r5c, Gm19605, Cinp, Tecpr2, Gm48632, Traf3, Eif5, ENSMUSG00000113926, 5033406O09Rik, Adss1, Brf1,
Ighv1-47, Ighv8-6, Ighv1-58, Ighv8-13, Ncapg2, D430020J02Rik, Rapgef5, ENSMUSG00000053499, Lgals8, Cdk13, Elmo1, Zscan12, Zscan26, H2bc11, H2ac11, ENSMUSG00000105433, H4c6, H3c6, H2bc6, ENSMUSG00000080741, Trim38, ENSMUSG00000113216, Gmds, ENSMUSG00000113965, Serpinb9,
Gm47150, Fam50b, ENSMUSG00000085759, Tbc1d7, Ranbp9, Gm34466, Nup153, ENSMUSG00000097375, Gm37238, Ninj1, Ippk, Secisbp2, Sptlc1, Gm16578, Cltb, Faf2, Hk3, Mxd3, B4galt7, B230219D22Rik, ENSMUSG00000021557, Naa35, Tut7, ENSMUSG00000114354, Ctla2b,
Gm49392, Ctla2a, Gm49391, Gm47586, Ptch1, 1810034E14Rik, Prxl2c, Slc71a2, ENSMUSG00000110393, Zfp708, Tent4a, Ice1, Exoc3, Pdcd6, Cast, Glrx, Mctp1, ENSMUSG00000114554, Lysmd3, Zcchc9, Homer1, Jmy, Gm47216, Zbed3, Plp2rt,
Gm5086, Tnpo1, ENSMUSG00000114282, Bdp1, Gm41043, Erbin, Rgs7bp, ENSMUSG00000042590, Dimt1, 3830408C21Rik, Pde4d, Mir1904, ENSMUSG00000109853, ENSMUSG00000114775, Gm15287, Ankrd55, Mrps30, ENSMUSG00000097411, Pdhb, Psmd6, Top2b, Thrb, Nr1d2, Rpl15, Nkiras1,
Ecd, Fam149b, Dnajc9, Anxa7, Pofut4, Camk2g, Gm30108, Dusp13b, ENSMUSG00000114352, Gm26660, Zmiz1, Gm47920, Gm47921, Arf4, ENSMUSG00000090861, Selenok, Dcp1a, Sh3bp5, Dph3, Oxnad1, Wdfy4, Gm49029, Mapk8, Glud1, Shld2,
Ghitm, Gm17173, Ddhd1, Mir5131, Gm18811, Lgals3, Fbxo34, Ktn1, Tmem260, Ap5m1, Exoc5, Ttc5, Pip4p1, Zfp219, Gm49086, Dad1, Pabpn1, ENSMUSG00000100162, Rnf31, Psme2, Ipo4, Mdp1, Cbln3, Khnyn, Mphosph8,
Btf3-ps18, 2410022M11Rik, Xpo4, Lats2, Gm49361, Phf11d, Cdadc1, Spata13, Arl11, Kpna3, ENSMUSG00000102151, Pinx1, Elp3, Ptk2b, ENSMUSG00000114618, ENSMUSG00000098365, ENSMUSG00000114446, Slc39a14, Gm49293, ENSMUSG00000115085, Rb1, Med4, Htr2a, Tsc22d1, Gm30246,
Kbtbd7, Tdrd3, ENSMUSG00000088971, Gm34589, Mir5130, Kctd12, Gm34643, Cln5, Mycbp2, Scel, Obi1, Rbm26, Rap2a, Gpr183, Selenop, Fbxo4, Oxct1, ENSMUSG00000087221, Gm20957, Gm49095, Nup155, Brix1, Rad1, Zfp622, ENSMUSG00000115829,
Gm8705, Klf10, 2310043O21Rik, Slc25a32, Dcaf13, ENSMUSG00000115230, Ntaq1, Gm22488, Tmem65, Rnf139, Gm49356, Ndufb9, Tatdn1, Phf20l1, Trappc9, Gm24787, Ptk2, Gm49066, Slc45a4, ENSMUSG00000099958, Gm37042, Exosc4, Hgh1, Ppp1r16a, Gpt,
Lrrc14, Recql4, Eif3d, Cyth4, Gga1, Triobp, Micall1, Gm10863, Maff, Dnal4, Pdgfb, Enthd1, Gm49553, Ep300, ENSMUSG00000103520, Xrcc6, Desi1, Ccdc134, Smdt1, Samm50, Nup50, Siral2, Cerk, ENSMUSG00000086424, Gm22818,
Pim3, Chkb, ENSMUSG00000079242, Gm44502, Rabl2, Twf1, Ano6, ENSMUSG00000097643, ENSMUSG00000091050, Spmip11, Rnd1, Tuba1c, Gm5475, Pou6f1, Gm49492, Dazap2, ENSMUSG00000097093, Smagp, Cela1, Nr4a1, Prr13, Pcbp2, ENSMUSG00000052414, Atf7, Atp5mc2,
Mir688, D930007P13Rik, Gpr84, Crebbp, Gm15885, Coro7, Anks3, Dnaaf8, Gm25805, Hapstr1, Rmi2, ENSMUSG00000093897, Litaf, Txndc11, Snx29, Parn, Mpv17l, Pdxdc1, Marf1, Mir484, Nde1, Abcc1, Ppm1f, Sdf2l1, Dgcr6,
Cdc45, Ufd1, A930003A15Rik, ENSMUSG00000099233, Gm49598, Eif2b5, Ap2m1, Polr2h, Vps8, Senp2, Gm49582, Etv5, Rtp4, Lpp, AU015336, ENSMUSG00000116946, Dlg1, Pigz, Gm49731, Ncbp2, Ncbp2as2, Senp5, Pak2, Pcyt1a, Tfrc,
Heg1, Itgb5, Slc49a4, Hspbap1, Fbxo40, Tmem39a, Naa50, Gm15591, ENSMUSG00000102101, Tfg, Tbc1d23, Ftdc1, Nsun3, Gm11146, Gm49226, Usp16, Bach1, Synj1, A930006K02Rik, Gm49625, ENSMUSG00000116927, Ets2, Brwd1, ENSMUSG00000117289, Hmgn1,
Get1, Gm21926, Synj2, Ezr, Gpr31a, Gm6553, Sft2d1, 4930506C21Rik, Gm49987, Agpat4, Wdr27, 1600012H06Rik, Chd1, Zfp948, Zfp983, ENSMUSG00000117070, 9530082P21Rik, Srrm2, Elob, Prss30, Prss22, Amdhd2, Atp6v0c, Rnps1, D330041H03Rik,
Traf7, Snord60, Rab26os, Rps2, Snora64, Snora78, ENSMUSG00000090101, Clcn7, Wdr90, Capn15, 1700022N22Rik, ENSMUSG00000118107, Dusp1, Gm50275, Kifc5b, Hmga1, Gm49774, Ilrun, Taf11, ENSMUSG00000002250, ENSMUSG00000095947, Kctd20, ENSMUSG00000117080, Trp53cor1, Pi16,
Gm36199, ENSMUSG00000117575, Gm26885, Tbc1d22b, Tmem217, Tmem217b, Gm28052, Pknox1, ENSMUSG00000093323, Gm50455, U2af1, Angptl4, Rgl2, H2-K2, Gm20461, Zbtb12, Snord52, Csnk2b, Gpank1, D17H6S53E, Gm20522, Gm16181, Atp6v1g2, Nfkbil1, Ddx39b,
Gm22589, Abcf1, Gnl1, Prr3, Trim39, Trim26, Polr1has, Polr1h, Cenpq, Mmut, Tnfrsf21, ENSMUSG00000089849, Supt3, Nfkbie, Slc35b2, Mad2l1bp, Gtpbp2, Abcc10, Cnpy3, Ccnd3, Trem4, Trem2, Nfya, Oard1, Mocs1,
Gm20540, Rab5a, Kat2b, Sh3gl1, Sema6b, Ticam1, Plin3, Uhrf1, Safb2, Safb, Gtf2f1, ENSMUSG00000109739, Tnfsf9, Gm11110, Adgre1, Fer, Ppp4r1, Tgif1, Smchd1, Wdr43, ENSMUSG00000117637, Ypel5, Lclat1, Gm31645, Fez2,
Cebpz, Ndufaf7, ENSMUSG00000117415, Lrpprc, Rhoq, Socs5, Ttc7, 4833418N02Rik, Gm6225, Mtpap, Zfp438, Mib1, Rmc1, Npc1, Ttc39c, Gm50063, ENSMUSG00000117573, Osbpl1a, Mapre2, Wdr36, Apc, Fam13b, Sil1, Gm50149, Prob1,
Ube2d2a, Pura, Slc35a4, Apbb3, Cd14, Tmco6, ENSMUSG00000065145, Pcdhac2, Taf7, Pcdhgc3, Arap3, Gm31019, Gm33732, Zfp608, Gm4221, ENSMUSG00000086607, Smim3, Arhgef37, Csnk1a1, Bvht, Oacyl, Rnmt, Mims1, Tcf4, 4930503L19Rik,
Stard6, ENSMUSG00000076229, ENSMUSG00000117754, F830208F22Rik, Adnp2, Gm50209, Nfatc1, Zfp516, Chka, Tcirg1, Ndufv1, Aip, Clcf1, ENSMUSG00000117873, Pold4, Rce1, Rbm14, Gm21992, Mrpl11, Ap5b1, Rela, Map3k11, Pcnx3, Gm50315, Malat1,
Snx15, Slc22a12, Rps6ka4, Rtn3, Ubxn1, Gm50346, Mir6993, 4930524O05Rik, Cd5, A430093F15Rik, Zp1, Ms4a1, Ms4a7, Ms4a4a, Fam111a, Zfp91, Lpxn, Gm44505, Gcnt1, C730002L08Rik, Zfand5, Klf9, Tjp2, Pabir1, Zng1,
Pum3, D930032P07Rik, ENSMUSG00000114443, Lipa, Ifit3b, Cpeb3, Kif11, Sorbs1, Aldh18a1, Blnk, Tm9sf3, Zfyve27, 4933403J19Rik, Dnmbp, Ldb1, Nfkb2, 4833438C02Rik, Pdcd11, Atp5mk, Slk, Gsto1, Xpnpep1, ENSMUSG00000118369, Gpam, ENSMUSG00000118099,
Ccdc186, Cacul1, ENSMUSG00000092655, ENSMUSG00000117790, Csf2ra, Fam107b, Gm23691, Celf2, Taf3, ENSMUSG00000103570, Gm37851, Pfkfb3, Rbm17, Il15ra, 4930426L09Rik, Pip4k2a, 4930447M23Rik, Il36g, Gm38383, Dph7, Tor4a, Ndor1, Tmem203, Traf2, Tmem250,
Snhg7os, Adamts13, Spaca9, Med27, Pkn3, Zdhhc12, Zer1, Ptpa, ENSMUSG00000075416, Abl1, Ciz1, Eeig1, Pip5kl1, ENSMUSG00000075405, Lrsam1, Gm13537, Phf19, Gm13448, Traf1, Rab14, Dab2ip, Mrrf, Rbm18, Gm25081, ENSMUSG00000108210,
Gm13474, Ppp6c, Arhgap15os, Qtman, Gm13470, Nr4a2, Cytip, Acvr1, Upp2, Gm13551, Cd302, Rbms1, Tank, Dhrs9, Bbs5, Tlk1, Gm13632, Scrn3, Cirsr, ENSMUSG00000086546, Sestd1, Zc3h15, Zdhhc5, Ypel4, Timm10,
Ptprj, Slc39a13, Arfgap2, Dgkz, Alkbh3os1, Gm10801, Iftap, ENSMUSG00000085110, Trim44, Cstf3, Arl14ep, Emc7, Rmdn3, Dnajc17, Zfyve19, Chp1, Exd1, Ehd4, Serf2, Eif3j1, ENSMUSG00000104603, Spg11, Sord, Duoxa1, Secisbp2l,
Atp8b4, Trpm7, Mtln, Tmem87b, Chchd5, Slc20a1, Gm56350, ENSMUSG00000086637, Stk35, Ptpra, Mrps26, 4930473A02Rik, Spef1, Cdc25b, Prnp, Prn, Tmem230, AU019990, Shld1, Mkks, Slx4ip, Gm56450, Tasp1, Snord17, Dtd1,
Ralgapa2, Xrn2, Thbd, Gm14120, Cst7, Fam110a, Csnk2a1, Trp53inp2, Uqcc1, Spag4, Phf20, Norad, Epb41l1, Snhg17, Gm14221, Srsf6, Ttpal, Serinc3, 0610039K10Rik, Stk4, Pcif1, Zmynd8, Ncoa3, Gm11464, ENSMUSG00000085129,
Arfgef2, ENSMUSG00000083436, Rnf114, Spata2, Cebpb, Gm14321, ENSMUSG00000092849, Zfp64, Cass4, Rtf2, LOC118568483, Prelid3b, ENSMUSG00000084033, ENSMUSG00000088229, C030034L19Rik, ENSMUSG00000088004, Pag1, E2f5, Pde7a, ENSMUSG00000082766, Mir3092, Gpr160, Pik3ca, Actl6a, Acad9,
Bltp1, Afg2a, Nudt6, Jade1, D3Ertd751e, Sclt1, ENSMUSG00000102715, Rab33b, Gm38160, Gm10293, Gm30292, Rnf13, Tsc22d2, ENSMUSG00000036381, P2ry12, Sucnr1, Mbnl1, Tiparp, 4931440P22Rik, Mir8120, Lekr1, ENSMUSG00000103620, Ccnl1, Gm37305, Gfm1
